Organism: Danio rerio
Source: Alliance of Genome Resources disease annotations
Evidence codes: IEA electronic annotation

Associated genes (3):
- naga (N-acetylgalactosaminidase, alpha): implicated via orthology, IEA based on NAGA (Hsa)
- borcs7 (BLOC-1 related complex subunit 7): implicated via orthology, IEA based on Borcs7 (Mmu)
- pla2g6 (phospholipase A2, group VI (cytosolic, calcium-independent)): implicated via orthology, IEA based on PLA2G6 (Hsa)

Further genes annotated to more specific terms (30):
coasy crata cratb csf1ra dcakd folr fth1a fth1b ndufab1a ndufab1b pank1a pank1b pank2 pank4 ppcdc reps1 si:ch211-260e23.7 si:ch211-260e23.8 sncb sncga sncgb tango2 wdr45 wipi1 wipi2
zgc:101715 zgc:112052 zgc:154046 zgc:172145 zgc:173594

Disease: neuroaxonal dystrophy
A nonspecific term referring both to the pathologic finding of swelling of distal portions of axons in the brain and to disorders which feature this finding. Neuroaxonal dystrophy is seen in various genetic diseases, vitamin deficiencies, and aging. Infantile neuroaxonal dystrophy is an autosomal recessive disease characterized by arrested psychomotor development at 6 months to 2 years of age, ataxia, brain stem dysfunction, and quadriparesis. Juvenile and adult forms also occur. Pathologic findings include brain atrophy and widespread accumulation of axonal spheroids throughout the neuroaxis, peripheral nerves, and dental pulp. (From Davis & Robertson, Textbook of Neuropathology, 2nd ed, p927)
Identifier: DOID:2367
Synonyms: adult neuroaxonal dystrophy; juvenile neuroaxonal dystrophy; late infantile neuroaxonal dystrophy; neuroaxonal dystrophies
Parent terms: is a cerebral degeneration
Child terms with annotated genes: cerebral folate receptor alpha deficiency (1); CSF1R-related brain malformation and osteopetrosis (1); TANGO2-related metabolic encephalopathy and arrythmias (1); neurodegeneration with brain iron accumulation (28); Schindler disease type 1 (1)
